Organism: Homo sapiens
Source: Harmonizome dataset GO Biological Process Annotations 2015
Set type: biological process

Genes (9):
CPT1A, PRKAG2, SLC25A20, CPT1B, PRKAB2, CPT2, PRKAA2, ACACB, ACACA

Gene set: carnitine shuttle
The transfer of acyl groups to and from acyl-CoA molecules to form O-acylcarnitine, which can exchange across the mitochondrial inner membrane with unacylated carnitine. (Gene Ontology, GO_0006853)
Link: http://amigo.geneontology.org/amigo/term/GO:0006853
